Organism: Mus musculus
Source: Alliance of Genome Resources disease annotations
Evidence codes: IEA electronic annotation

Associated genes (3):
- Tlr2 (toll-like receptor 2): marker via orthology, IEA based on Tlr2 (Rno)
- Tlr4 (toll-like receptor 4): marker via orthology, IEA based on Tlr4 (Rno)
- Zfp365 (zinc finger protein 365): implicated via orthology, IEA based on ZNF365 (Hsa)

Disease: uric acid nephrolithiasis
A nephrolithiasis that is characterized by stones composed predominantly uric acid.
Identifier: DOID:580
Synonyms: acute urate nephropathy; urate nephropathy; uric acid nephropathy; uric acid urolithiasis
Parent terms: is a nephrolithiasis
